Set: GNG4
Species: Homo sapiens
Database: Enrichr library BioPlex 2017
Set type: proteins that physically interact with the named protein or belong to its complex
Resource: http://bioplex.hms.harvard.edu/

Genes (11):
GNA11, GNA13, GNAI1, GNAI2, GNAI3, GNAQ, GNAS, GNB1, GNB4, MOSPD2, PDCL
